Relations of Homo sapiens ZFAND4 in MSigDB transcription factor motif sets, through Pathway Commons

ZFAND4 has its expression controlled by LEF1; SP1.